Organism: Caenorhabditis elegans
Source: Alliance of Genome Resources disease annotations
Evidence codes: IEA electronic annotation

Associated genes (4):
- nhr-85 (Nuclear hormone receptor family member nhr-85): implicated via orthology, IEA based on NR1D1 (Hsa)
- W01C8.5 (DM13 domain-containing protein): marker via orthology, IEA based on THBD (Hsa)
- ensh-1 (Fibrinogen C-terminal domain-containing protein): implicated via orthology, IEA based on FGG (Hsa)
- sex-1 (Steroid hormone receptor family member cnr14): implicated via orthology, IEA based on NR1D1 (Hsa)

Further genes annotated to more specific terms (25):
- ctsa-1.2 (Serine carboxypeptidase ctsa-1.2)
- cpi-1 (Cystatin cpi-1)
- nft-1 (Nitrilase homolog)
- srp-7 (Serpin domain-containing protein)
- srp-2 (Serpin domain-containing protein)
- F45G2.9 (rRNA methyltransferase 2, mitochondrial)
- itm-2 (Integral membrane protein 2)
- ctsa-1.1 (Serine carboxypeptidase ctsa-1.1)
- srp-6 (Serpin domain-containing protein)
- K08B4.7 (Cystatin)
- ctsa-4.1 (Serine carboxypeptidase ctsa-4.1)
- ctsa-2 (Carboxypeptidase)
- nhr-48 (Nuclear hormone receptor family member nhr-48;Nuclear receptor domain-containing protein)
- srp-8 (Serpin domain-containing protein)
- gana-1 (Alpha-galactosidase)
- cpi-2 (Cystatin cpi-2)
- Y16B4A.2 (Carboxypeptidase)
- let-2 (Collagen alpha-2(IV) chain)
- acn-1 (Inactive angiotensin-converting enzyme-related protein)
- emb-9 (Collagen alpha-1(IV) chain)
- ctsa-3.1 (Serine carboxypeptidase ctsa-3.1)
- ctsa-3.2 (Serine carboxypeptidase ctsa-3.2)
- daf-12 (Nuclear hormone receptor HR3;Nuclear hormone receptor family member daf-12)
- D2045.9 (Glycosyltransferase 25 family member)
- ctsa-4.2 (Carboxypeptidase)

Disease: brain small vessel disease
A brain disease characterized by abnormalities in the small blood vessels in the brain.
Identifier: DOID:0112313
Synonyms: brain small vessel diseases; BSVD; cerebral microangiopathies; cerebral microangiopathy; cerebral small vessel disease; cerebral small vessel diseases
Parent terms: is a cerebrovascular disease
Child terms with annotated genes: autosomal recessive brain small vessel disease 2B (1); brain small vessel disease 4 (1); brain small vessel disease 6 with leukoencephalopathy (8); CST3-related cerebral amyloid angiopathy (4); brain small vessel disease 1 (1); autosomal dominant brain small vessel disease 2A (1); brain small vessel disease 3 (1); Fabry disease (8); MELAS syndrome (1)
